Relations of Homo sapiens ANAPC1 in curated interaction databases, through Pathway Commons

ANAPC1 interacts with ANAPC10 (IntAct/DIP/BioGRID/HPRD) [PMID 10318877, 10922056, 16648845, 20360068, 21186364, 22939629 and 5 more]; ANAPC11 (IntAct/DIP/HPRD) [PMID 10922056, 12956947, 16648845, 25043029, 26083744, 27120157 and 1 more]; ANAPC13 (IntAct/DIP/BioGRID) [PMID 20360068, 25043029, 26083744, 27120157, 27509861, 28514442 and 1 more]; ANAPC15 (IntAct/DIP/BioGRID) [PMID 23007861, 25043029, 26083744, 26496610, 27120157, 27509861 and 1 more]; ANAPC16 (IntAct/DIP/BioGRID) [PMID 20360068, 25043029, 26083744, 26344197, 27120157, 27509861 and 2 more]; ANAPC2 (IntAct/DIP/BioGRID/HPRD) [PMID 10318877, 10500174, 10922056, 11076961, 12956947, 20360068 and 9 more]; ANAPC4 (IntAct/DIP/BioGRID/HPRD) [PMID 10318877, 10500174, 10922056, 11076961, 12956947, 16648845 and 14 more]; ANAPC5 (IntAct/DIP/BioGRID/HPRD) [PMID 10318877, 10500174, 10922056, 11076961, 12956947, 16648845 and 10 more]; ANAPC7 (IntAct/DIP/BioGRID/HPRD) [PMID 10318877, 10500174, 10922056, 11076961, 16648845, 20360068 and 9 more]; ANO6 (IntAct/BioGRID) [PMID 28514442, 33961781]; APC2 (HPRD) [PMID 16648845]; B4GALT2 (BioGRID) [PMID 33961781]; BLK (IntAct/BioGRID) [PMID 32707033]; BRD1 (BioGRID) [PMID 31753913]; BRD3 (BioGRID) [PMID 30554943]; BRD4 (BioGRID) [PMID 32416067, 35831314]; BUB1B (IntAct/BioGRID) [PMID 20360068, 25482201, 25852190, 27509861, 32707033]; BUB3 (IntAct) [PMID 20360068]; C16orf87 (IntAct/BioGRID) [PMID 28514442, 33961781]; C9orf78 (BioGRID) [PMID 35241646]; CAPZB (BioGRID) [PMID 35271311]; CCDC13 (IntAct) [PMID 24816561]; CCNB1 (BioGRID) [PMID 35440621]; CCNF (BioGRID) [PMID 36114006]; CDC16 (IntAct/DIP/BioGRID/HPRD) [PMID 10318877, 10500174, 10922056, 11076961, 16648845, 20360068 and 12 more].
ANAPC1 interacts with CDC20 (IntAct/DIP/BioGRID/HPRD) [PMID 11438673, 18997788, 20360068, 24464857, 25306918, 25482201 and 7 more]; CDC23 (IntAct/DIP/BioGRID/HPRD) [PMID 10318877, 10500174, 10922056, 11076961, 16648845, 20360068 and 9 more]; CDC26 (IntAct/DIP/BioGRID/HPRD) [PMID 10922056, 16648845, 20360068, 22939629, 25043029, 26083744 and 5 more]; CDC27 (IntAct/DIP/BioGRID/HPRD) [PMID 10318877, 10500174, 10922056, 11076961, 12956947, 16364912 and 20 more]; CDC5L (IntAct/BioGRID) [PMID 20467437]; CEP120 (IntAct/BioGRID) [PMID 26638075]; CEP19 (IntAct/BioGRID) [PMID 26638075]; CFAP97 (IntAct/BioGRID) [PMID 26496610]; CIMAP3 (IntAct/BioGRID) [PMID 26186194, 28514442, 33961781]; CLEC16A (BioGRID) [PMID 36538041]; COPS2 (BioGRID) [PMID 19535905]; CRYL1 (IntAct/BioGRID) [PMID 28514442]; CSNK2A2 (BioGRID) [PMID 35831314]; CUL3 (BioGRID) [PMID 35563538]; CUL9 (BioGRID) [PMID 33705438]; CXorf66 (BioGRID) [PMID 33961781]; D2HGDH (BioGRID) [PMID 33961781]; DEPDC1B (BioGRID) [PMID 35271311]; DUSP16 (BioGRID) [PMID 33961781]; DYRK1A (BioGRID) [PMID 31024071]; EEF1AKMT3 (BioGRID) [PMID 33961781]; EGLN3 (BioGRID) [PMID 26972000]; ESR1 (IntAct/BioGRID) [PMID 31527615]; ESR2 (BioGRID) [PMID 29509190]; FBXO5 (IntAct/DIP/BioGRID) [PMID 16921029, 26083744, 33961781].
ANAPC1 interacts with FKBP5 (BioGRID) [PMID 35271311]; FOXQ1 (IntAct/BioGRID) [PMID 25609649]; FZR1 (IntAct/DIP/BioGRID/HPRD) [PMID 10500174, 12956947, 21186364, 25043029, 26083744, 28514442 and 3 more]; GPR156 (IntAct/BioGRID) [PMID 28514442, 33961781]; GRAP2 (BioGRID) [PMID 26186194]; H1-0 (BioGRID) [PMID 35271311]; H2AC4 (BioGRID) [PMID 27248496, 33961781]; H2AC8 (BioGRID) [PMID 27248496, 33961781]; H2BC21 (BioGRID) [PMID 35271311]; H2BC3 (BioGRID) [PMID 27248496]; H3C1 (IntAct/BioGRID) [PMID 29568061]; H3C10 (IntAct/BioGRID) [PMID 29568061]; H3C11 (IntAct/BioGRID) [PMID 29568061]; H3C12 (IntAct/BioGRID) [PMID 29568061]; H3C2 (IntAct/BioGRID) [PMID 29568061]; H3C3 (IntAct/BioGRID) [PMID 29568061]; H3C4 (IntAct/BioGRID) [PMID 29568061]; H3C6 (IntAct/BioGRID) [PMID 29568061]; H3C7 (IntAct/BioGRID) [PMID 29568061]; H3C8 (IntAct/BioGRID) [PMID 29568061]; H4C1 (BioGRID) [PMID 27248496, 30804502]; H4C11 (BioGRID) [PMID 27248496, 30804502]; H4C12 (BioGRID) [PMID 27248496, 30804502]; H4C13 (BioGRID) [PMID 27248496, 30804502]; H4C14 (BioGRID) [PMID 27248496, 30804502].
ANAPC1 interacts with H4C15 (BioGRID) [PMID 27248496, 30804502]; H4C16 (BioGRID) [PMID 27248496, 30804502]; H4C2 (BioGRID) [PMID 27248496, 30804502]; H4C3 (BioGRID) [PMID 27248496, 30804502]; H4C4 (BioGRID) [PMID 27248496, 30804502]; H4C5 (BioGRID) [PMID 27248496, 30804502]; H4C6 (BioGRID) [PMID 27248496, 30804502]; H4C8 (BioGRID) [PMID 27248496, 30804502]; H4C9 (BioGRID) [PMID 27248496, 30804502]; HECW2 (BioGRID) [PMID 24163370]; HRAS (BioGRID) [PMID 30655611]; ID2 (BioGRID) [PMID 35440621]; IFT70B (BioGRID) [PMID 33961781]; IQCN (IntAct/BioGRID) [PMID 28514442, 33961781]; KATNAL2 (IntAct) [PMID 26929214]; KDF1 (BioGRID) [PMID 32239614]; KDM1A (BioGRID) [PMID 34709266]; KNG1 (IntAct/BioGRID) [PMID 26186194, 28514442, 33961781]; L3MBTL1 (IntAct/BioGRID) [PMID 24981860, 27705803, 28514442, 33961781]; LATS1 (BioGRID) [PMID 29183995]; LATS2 (IntAct/BioGRID) [PMID 24255178, 29183995, 32707033]; LIPH (BioGRID) [PMID 26186194]; LRRC31 (BioGRID) [PMID 33005030]; LRRK2 (IntAct) [PMID 31046837]; MAD2L1 (IntAct/BioGRID) [PMID 26496610, 26986935, 27509861, 33961781].
ANAPC1 interacts with MAGIX (IntAct/BioGRID) [PMID 26186194, 28514442, 33961781]; MAP1LC3B (IntAct) [PMID 20562859]; MAP2K2 (BioGRID) [PMID 33961781]; MAU2 (BioGRID) [PMID 31010829]; MDC1 (BioGRID) [PMID 17827148, 19826003, 22990118]; MED19 (IntAct) [PMID 15175163]; MICAL3 (IntAct) [PMID 27528609]; MINDY4 (BioGRID) [PMID 29795372]; MOV10 (BioGRID) [PMID 22658674]; NAP1L4 (BioGRID) [PMID 26344197]; NCL (BioGRID) [PMID 26344197]; NEK2 (IntAct/BioGRID) [PMID 23288039, 29863498, 36736316]; NOTCH1 (IntAct/BioGRID) [PMID 23022380]; NTRK1 (BioGRID) [PMID 25921289]; NXF1 (BioGRID) [PMID 22658674]; PAK6 (IntAct/BioGRID) [PMID 32707033]; PAXIP1 (BioGRID) [PMID 22990118]; PENK (IntAct/BioGRID) [PMID 26186194, 28514442, 33961781]; PHF14 (BioGRID) [PMID 35831314]; PHF21A (BioGRID) [PMID 34709266]; PHF8 (BioGRID) [PMID 23979597]; PLEKHA4 (BioGRID) [PMID 31091453]; PLK1 (IntAct/BioGRID) [PMID 25659891, 32707033]; PPM1M (BioGRID) [PMID 33961781]; PPP2CA (BioGRID) [PMID 28404789].
ANAPC1 interacts with PRC1 (BioGRID) [PMID 31586073]; PTTG1 (BioGRID) [PMID 35440621]; RCOR1 (BioGRID) [PMID 34709266]; RECQL4 (BioGRID) [PMID 29229926]; RNF4 (BioGRID) [PMID 29180619]; RPAP1 (BioGRID) [PMID 17643375]; RPAP3 (BioGRID) [PMID 17643375]; SIRT6 (BioGRID) [PMID 24169447, 34244565]; SIRT7 (BioGRID) [PMID 22586326]; SKP1 (BioGRID) [PMID 33961781]; SKP2 (IntAct/BioGRID) [PMID 28514442, 33961781, 35440621]; SMARCAD1 (BioGRID) [PMID 21549307]; SNW1 (IntAct/BioGRID) [PMID 20467437]; SOX2 (IntAct/BioGRID) [PMID 23667531]; SRP14 (BioGRID) [PMID 35271311]; SRP9 (BioGRID) [PMID 35271311]; STAU1 (BioGRID) [PMID 30948266, 36232890]; SULT1C4 (BioGRID) [PMID 33961781]; SUMO2 (BioGRID) [PMID 32786267]; SYNE3 (BioGRID) [PMID 34079125]; TAF4 (BioGRID) [PMID 26344197]; TCF4 (IntAct/BioGRID) [PMID 25609649]; TIPARP (BioGRID) [PMID 35439318]; TNRC6A (BioGRID) [PMID 28813667]; TP53BP1 (BioGRID) [PMID 22990118].
ANAPC1 interacts with TPT1 (BioGRID) [PMID 28846114]; TRIM25 (BioGRID) [PMID 29117863]; TRIM33 (BioGRID) [PMID 23160376, 31753913]; TRIM67 (BioGRID) [PMID 36215168]; TTLL1 (BioGRID) [PMID 26186194]; UBC (BioGRID) [PMID 23314748]; UBE2S (BioGRID) [PMID 25306923]; UBXN6 (BioGRID) [PMID 33961781]; USP1 (BioGRID) [PMID 21768287]; USP15 (BioGRID) [PMID 26884171]; USP37 (BioGRID) [PMID 26299517]; VIRMA (BioGRID) [PMID 29507755]; WBP2 (BioGRID) [PMID 27578003]; WDR5 (BioGRID) [PMID 32076268]; WDR76 (BioGRID) [PMID 27248496]; ZRANB1 (BioGRID) [PMID 33853758, 35944360].
ANAPC1 is in a complex with ANAPC10 (IntAct/CORUM) [PMID 9695848, 10318877, 14681455, 15678131, 16364912, 16896351]; ANAPC11 (IntAct) [PMID 9695848, 14681455, 15678131, 16364912, 16896351]; ANAPC13 (IntAct) [PMID 9695848, 14681455, 15678131, 16364912, 16896351]; ANAPC15 (IntAct) [PMID 9695848, 14681455, 15678131, 16364912, 16896351]; ANAPC16 (IntAct) [PMID 9695848, 14681455, 15678131, 16364912, 16896351]; ANAPC2 (IntAct/CORUM) [PMID 9469815, 9695848, 10318877, 14681455, 15678131, 16364912 and 1 more]; ANAPC4 (IntAct/CORUM) [PMID 9469815, 9695848, 10318877, 14681455, 15678131, 16364912 and 1 more]; ANAPC5 (IntAct/CORUM) [PMID 9469815, 9695848, 10318877, 14681455, 15678131, 16364912 and 1 more]; ANAPC7 (IntAct/CORUM) [PMID 9469815, 9695848, 10318877, 14681455, 15678131, 16364912 and 1 more]; CDC16 (IntAct/CORUM) [PMID 9469815, 9695848, 10318877, 14681455, 15678131, 16364912 and 1 more]; CDC23 (IntAct/CORUM) [PMID 9469815, 9695848, 10318877, 14681455, 15678131, 16364912 and 1 more]; CDC26 (IntAct) [PMID 9695848, 14681455, 15678131, 16364912, 16896351]; CDC27 (IntAct/CORUM) [PMID 9469815, 9695848, 10318877, 14681455, 15678131, 16364912 and 1 more].